Relations of Homo sapiens INTS10 in MSigDB transcription factor motif sets, through Pathway Commons

INTS10 has its expression controlled by NR3C1; PAX2.